# CUGGACU

Organism: Homo sapiens
Source: miEAA, miRBase Seed family mature

microRNAs (9):
hsa-miR-378a-3p, hsa-miR-378b, hsa-miR-378c, hsa-miR-378d, hsa-miR-378e, hsa-miR-378f, hsa-miR-378h, hsa-miR-378i, hsa-miR-422a
